# LN428-central nervous system

Organism: Homo sapiens
Source: Enrichr library Achilles fitness
Set type: genes whose shRNA knockdown changes the fitness of a cancer cell line more than in other lines
Resource: http://www.broadinstitute.org/achilles

Fitness increased (99):
- RBBP4 (RB binding protein 4, chromatin remodeling factor)
- MXRA5 (matrix remodeling associated 5)
- CRYBB2 (crystallin beta B2)
- SRSF7 (serine and arginine rich splicing factor 7)
- ABCB1 (ATP binding cassette subfamily B member 1)
- ABHD14A (abhydrolase domain containing 14A)
- DDAH1 (dimethylarginine dimethylaminohydrolase 1)
- CPA6 (carboxypeptidase A6)
- ARID1A (AT-rich interaction domain 1A)
- MED12 (mediator complex subunit 12)
- PAX9 (paired box 9)
- RAB6B (RAB6B, member RAS oncogene family)
- HNF1B (HNF1 homeobox B)
- MAP3K8 (mitogen-activated protein kinase kinase kinase 8)
- LRCH4 (leucine rich repeats and calponin homology domain containing 4)
- SAFB (scaffold attachment factor B)
- ZBTB18 (zinc finger and BTB domain containing 18)
- TFCP2L1 (transcription factor CP2 like 1)
- LTBR (lymphotoxin beta receptor)
- ENSA (endosulfine alpha)
- STK17B (serine/threonine kinase 17b)
- GHSR (growth hormone secretagogue receptor)
- YBX1 (Y-box binding protein 1)
- PRPH2 (peripherin 2)
- GRIN3A (glutamate ionotropic receptor NMDA type subunit 3A)
- PBX1 (PBX homeobox 1)
- DHX58 (DExH-box helicase 58)
- SORD (sorbitol dehydrogenase)
- MYL12A (myosin light chain 12A)
- HDAC1 (histone deacetylase 1)
- AP2S1 (adaptor related protein complex 2 subunit sigma 1)
- GAK (cyclin G associated kinase)
- SLC26A6 (solute carrier family 26 member 6)
- PDK2 (pyruvate dehydrogenase kinase 2)
- TRIM58 (tripartite motif containing 58)
- OGDH (oxoglutarate dehydrogenase)
- SOAT2 (sterol O-acyltransferase 2)
- EZH2 (enhancer of zeste 2 polycomb repressive complex 2 subunit)
- LOC731605
- CYP17A1 (cytochrome P450 family 17 subfamily A member 1)
- SMU1 (SMU1 DNA replication regulator and spliceosomal factor)
- PPP4C (protein phosphatase 4 catalytic subunit)
- PLXNA3 (plexin A3)
- DIO2 (iodothyronine deiodinase 2)
- U2AF1L4 (U2 small nuclear RNA auxiliary factor 1 like 4)
- ULBP1 (UL16 binding protein 1)
- NUB1 (negative regulator of ubiquitin like proteins 1)
- BRMS1 (BRMS1 transcriptional repressor and anoikis regulator)
- FKBP1A (FKBP prolyl isomerase 1A)
- SEC22C (SEC22 homolog C, vesicle trafficking protein)
- SLC29A3 (solute carrier family 29 member 3)
- ZNF227 (zinc finger protein 227)
- CCND2 (cyclin D2)
- ZNF236 (zinc finger protein 236)
- BCLAF1 (BCL2 associated transcription factor 1)
- OR51V1 (olfactory receptor family 51 subfamily V member 1)
- MBNL1 (muscleblind like splicing regulator 1)
- AHCYL1 (adenosylhomocysteinase like 1)
- THADA (THADA armadillo repeat containing)
- CDKN1A (cyclin dependent kinase inhibitor 1A)
- NOX4 (NADPH oxidase 4)
- COL7A1 (collagen type VII alpha 1 chain)
- PHB2 (prohibitin 2)
- SLC25A4 (solute carrier family 25 member 4)
- MYL12B (myosin light chain 12B)
- ARPC1B (actin related protein 2/3 complex subunit 1B)
- MC3R (melanocortin 3 receptor)
- CD248 (CD248 molecule)
- HSPA4 (heat shock protein family A (Hsp70) member 4)
- TRIM60 (tripartite motif containing 60)
- ECI2 (enoyl-CoA delta isomerase 2)
- DNMT1 (DNA methyltransferase 1)
- CDK9 (cyclin dependent kinase 9)
- KMT2C (lysine methyltransferase 2C)
- H2AC17 (H2A clustered histone 17)
- KDM3B (lysine demethylase 3B)
- ABCB5 (ATP binding cassette subfamily B member 5)
- FDPS (farnesyl diphosphate synthase)
- HSD17B14 (hydroxysteroid 17-beta dehydrogenase 14)
- PRDM10 (PR/SET domain 10)
- INSM2 (INSM transcriptional repressor 2)
- CYP2A13 (cytochrome P450 family 2 subfamily A member 13)
- GFOD1 (Gfo/Idh/MocA-like oxidoreductase domain containing 1)
- KCNIP4 (potassium voltage-gated channel interacting protein 4)
- AZIN1 (antizyme inhibitor 1)
- MYEF2 (myelin expression factor 2)
- CD151 (CD151 molecule (Raph blood group))
- ZSCAN5A (zinc finger and SCAN domain containing 5A)
- SCO2 (synthesis of cytochrome C oxidase 2)
- CDA (cytidine deaminase)
- LDHB (lactate dehydrogenase B)
- SUZ12 (SUZ12 polycomb repressive complex 2 subunit)
- PDCL (phosducin like)
- RAB31 (RAB31, member RAS oncogene family)
- ZSCAN10 (zinc finger and SCAN domain containing 10)
- PPP2R2D (protein phosphatase 2 regulatory subunit Bdelta)
- RAPSN (receptor associated protein of the synapse)
- AEBP1 (AE binding protein 1)
- DDX19B (DEAD-box helicase 19B)

Fitness decreased (86):
- SIN3A (SIN3 transcription regulator family member A)
- EFHC1 (EF-hand domain containing 1)
- KCNK4 (potassium two pore domain channel subfamily K member 4)
- ITPR3 (inositol 1,4,5-trisphosphate receptor type 3)
- KNG1 (kininogen 1)
- POLR2K (RNA polymerase II, I and III subunit K)
- IL1R1 (interleukin 1 receptor type 1)
- MTHFD1L (methylenetetrahydrofolate dehydrogenase (NADP+ dependent) 1 like)
- URI1 (URI1 prefoldin like chaperone)
- CTNNBL1 (catenin beta like 1)
- EIF4A3 (eukaryotic translation initiation factor 4A3)
- CBLB (Cbl proto-oncogene B)
- PLXNB1 (plexin B1)
- NTF3 (neurotrophin 3)
- MED9 (mediator complex subunit 9)
- NPTN (neuroplastin)
- ELAVL1 (ELAV like RNA binding protein 1)
- HAUS1 (HAUS augmin like complex subunit 1)
- POLE2 (DNA polymerase epsilon 2, accessory subunit)
- MED30 (mediator complex subunit 30)
- PTPN11 (protein tyrosine phosphatase non-receptor type 11)
- SLC6A9 (solute carrier family 6 member 9)
- SFSWAP (splicing factor SWAP)
- SCNN1G (sodium channel epithelial 1 subunit gamma)
- GTPBP3 (GTP binding protein 3, mitochondrial)
- MARF1 (meiosis regulator and mRNA stability factor 1)
- IFNA14 (interferon alpha 14)
- KCNH3 (potassium voltage-gated channel subfamily H member 3)
- MNT (MAX network transcriptional repressor)
- LPP (LIM domain containing preferred translocation partner in lipoma)
- MED20 (mediator complex subunit 20)
- RPAP1 (RNA polymerase II associated protein 1)
- TUBG1 (tubulin gamma 1)
- POLR2G (RNA polymerase II subunit G)
- UMODL1 (uromodulin like 1)
- B3GNT2 (UDP-GlcNAc:betaGal beta-1,3-N-acetylglucosaminyltransferase 2)
- USPL1 (ubiquitin specific peptidase like 1)
- LSM6 (LSM6 homolog, U6 small nuclear RNA and mRNA degradation associated)
- ISCU (iron-sulfur cluster assembly enzyme)
- SUPT16H (SPT16 homolog, facilitates chromatin remodeling subunit)
- MAP3K7CL (MAP3K7 C-terminal like)
- FOXK2 (forkhead box K2)
- KRT19 (keratin 19)
- ATP6V1G2-DDX39B (ATP6V1G2-DDX39B readthrough (NMD candidate))
- NCBP2 (nuclear cap binding protein subunit 2)
- ATP6V1B2 (ATPase H+ transporting V1 subunit B2)
- NUP205 (nucleoporin 205)
- STX19 (syntaxin 19)
- SLC51B (SLC51 subunit beta)
- PSMD12 (proteasome 26S subunit, non-ATPase 12)
- CLSTN2 (calsyntenin 2)
- ALYREF (Aly/REF export factor)
- ZNF420 (zinc finger protein 420)
- DBN1 (drebrin 1)
- PSMA4 (proteasome 20S subunit alpha 4)
- FAM120A (family with sequence similarity 120 member A)
- PQBP1 (polyglutamine binding protein 1)
- EFEMP1 (EGF-like fibulin extracellular matrix protein 1)
- PRKY (protein kinase Y-linked (pseudogene))
- NAA15 (N-alpha-acetyltransferase 15, NatA auxiliary subunit)
- DDX39B (DExD-box helicase 39B)
- NUP54 (nucleoporin 54)
- KIF5A (kinesin family member 5A)
- CCNK (cyclin K)
- GPN3 (GPN-loop GTPase 3)
- ZNF521 (zinc finger protein 521)
- PSMD11 (proteasome 26S subunit, non-ATPase 11)
- RANBP1 (RAN binding protein 1)
- LSM2 (LSM2 homolog, U6 small nuclear RNA and mRNA degradation associated)
- NUP58 (nucleoporin 58)
- NUTF2 (nuclear transport factor 2)
- ELL (elongation factor for RNA polymerase II)
- PPP2CA (protein phosphatase 2 catalytic subunit alpha)
- POLR2A (RNA polymerase II subunit A)
- RABEP1 (rabaptin, RAB GTPase binding effector protein 1)
- EXOSC8 (exosome component 8)
- PHKG1 (phosphorylase kinase catalytic subunit gamma 1)
- CSF1 (colony stimulating factor 1)
- AMDHD2 (amidohydrolase domain containing 2)
- DICER1 (dicer 1, ribonuclease III)
- SGPP2 (sphingosine-1-phosphate phosphatase 2)
- DYNLL1 (dynein light chain LC8-type 1)
- DHPS (deoxyhypusine synthase)
- CSE1L (chromosome segregation 1 like)
- ARID4A (AT-rich interaction domain 4A)
- SNRPD1 (small nuclear ribonucleoprotein D1 polypeptide)
